Phenotype: Increased circulating Interferon-alpha concentration
Species: Homo sapiens
Database: Human Phenotype Ontology gene annotations
Description: An elevation in the concentration of interferon alpha measured in the blood circulation.
Identifier: HP:0034513
Synonyms: Interferon-alpha high in blood
Parent terms: is a Abnormal circulating interferon concentration

Genes with this phenotype in their diseases (1):
- ADAR (adenosine deaminase RNA specific): Aicardi-Goutieres syndrome 6 (OMIM:615010, 6/7)
